Organism: Homo sapiens
Source: Enrichr library lncHUB lncRNA Co-Expression
Set type: genes whose expression correlates most with the named gene across public RNA-seq samples
Resource: https://amp.pharm.mssm.edu/lnchub/

Genes (100):
- TSSK3 (testis specific serine kinase 3)
- RBM39 (RNA binding motif protein 39)
- UVSSA (UV stimulated scaffold protein A)
- RNPC3 (RNA binding region (RNP1, RRM) containing 3)
- FNBP4 (formin binding protein 4)
- ZNF782 (zinc finger protein 782)
- PHC3 (polyhomeotic homolog 3)
- SPDYE5 (speedy/RINGO cell cycle regulator family member E5)
- ANKRD36B (ankyrin repeat domain 36B)
- CATSPER2 (cation channel sperm associated 2)
- NPIPB6 (nuclear pore complex interacting protein family member B6)
- C11orf65 (chromosome 11 open reading frame 65)
- ZNF354B (zinc finger protein 354B)
- HNRNPH1 (heterogeneous nuclear ribonucleoprotein H1)
- ANKRD36 (ankyrin repeat domain 36)
- CCDC14 (coiled-coil domain containing 14)
- TAS2R30 (taste 2 receptor member 30)
- DNHD1 (dynein heavy chain domain 1)
- SPDYE21 (speedy/RINGO cell cycle regulator family member E21)
- SPDYE16 (speedy/RINGO cell cycle regulator family member E16)
- SPDYE6 (speedy/RINGO cell cycle regulator family member E6)
- BAZ2B (bromodomain adjacent to zinc finger domain 2B)
- HMBOX1 (homeobox containing 1)
- NPIPB4 (nuclear pore complex interacting protein family member B4)
- NPHP3 (nephrocystin 3)
- NPIPB2 (nuclear pore complex interacting protein family member B2)
- NPIPB13 (nuclear pore complex interacting protein family, member B13)
- CCDC66 (coiled-coil domain containing 66)
- ZNF169 (zinc finger protein 169)
- ARL17B (ARF like GTPase 17B)
- KANSL1 (KAT8 regulatory NSL complex subunit 1)
- INO80D (INO80 complex subunit D)
- TAS2R4 (taste 2 receptor member 4)
- ARL17A (ARF like GTPase 17A)
- EBLN2 (endogenous Bornavirus like nucleoprotein 2)
- L3MBTL1 (L3MBTL histone methyl-lysine binding protein 1)
- AGO3 (argonaute RISC catalytic component 3)
- SHPRH (SNF2 histone linker PHD RING helicase)
- SREK1 (splicing regulatory glutamic acid and lysine rich protein 1)
- SMG1 (SMG1 nonsense mediated mRNA decay associated PI3K related kinase)
- ZNF493 (zinc finger protein 493)
- BTBD18 (BTB domain containing 18)
- ZNF26 (zinc finger protein 26)
- N4BP2L2 (NEDD4 binding protein 2 like 2)
- CARF (calcium responsive transcription factor)
- ZNF852 (zinc finger protein 852)
- C2orf92 (chromosome 2 open reading frame 92)
- NKTR (natural killer cell triggering receptor)
- DMTF1 (cyclin D binding myb like transcription factor 1)
- TAS2R3 (taste 2 receptor member 3)
- LRRC37A (leucine rich repeat containing 37A)
- TTLL3 (tubulin tyrosine ligase like 3)
- SPDYE2B (speedy/RINGO cell cycle regulator family member E2B)
- TTC14 (tetratricopeptide repeat domain 14)
- ZNF141 (zinc finger protein 141)
- GCNT7 (glucosaminyl (N-acetyl) transferase family member 7)
- POU5F2 (POU domain class 5, transcription factor 2)
- RSRP1 (arginine and serine rich protein 1)
- SPDYE2 (speedy/RINGO cell cycle regulator family member E2)
- PNISR (PNN interacting serine and arginine rich protein)
- BTAF1 (B-TFIID TATA-box binding protein associated factor 1)
- RGL4 (ral guanine nucleotide dissociation stimulator like 4)
- AGAP5 (ArfGAP with GTPase domain, ankyrin repeat and PH domain 5)
- WDR27 (WD repeat domain 27)
- TNRC6B (trinucleotide repeat containing adaptor 6B)
- ANKAR (ankyrin and armadillo repeat containing)
- LRRC37A2 (leucine rich repeat containing 37 member A2)
- TYW5 (tRNA-yW synthesizing protein 5)
- SPATA31G1 (SPATA31 subfamily G member 1)
- ZFC3H1 (zinc finger C3H1-type containing)
- TAS2R20 (taste 2 receptor member 20)
- RSKR (ribosomal protein S6 kinase related)
- LRRC37A3 (leucine rich repeat containing 37 member A3)
- NBPF19 (NBPF member 19)
- LENG8 (leukocyte receptor cluster member 8)
- MDM4 (MDM4 regulator of p53)
- DDX17 (DEAD-box helicase 17)
- NPIPB3 (nuclear pore complex interacting protein family member B3)
- KMT2C (lysine methyltransferase 2C)
- ANKRD61 (ankyrin repeat domain 61)
- SPDYE1 (speedy/RINGO cell cycle regulator family member E1)
- ZNF514 (zinc finger protein 514)
- ZNF891 (zinc finger protein 891)
- RBM33 (RNA binding motif protein 33)
- ZNF789 (zinc finger protein 789)
- OCLM
- ZBTB37 (zinc finger and BTB domain containing 37)
- RC3H1 (ring finger and CCCH-type domains 1)
- NPIPB9 (nuclear pore complex interacting protein family member B9)
- TRIM66 (tripartite motif containing 66)
- ZNF717 (zinc finger protein 717)
- NPIPB5 (nuclear pore complex interacting protein family member B5)
- DNAH1 (dynein axonemal heavy chain 1)
- OGT (O-linked N-acetylglucosamine (GlcNAc) transferase)
- UBN2 (ubinuclein 2)
- ZNF808 (zinc finger protein 808)
- TSSK4 (testis specific serine kinase 4)
- NPIPB8 (nuclear pore complex interacting protein family member B8)
- ZNF814 (zinc finger protein 814)
- MYSM1 (Myb like, SWIRM and MPN domains 1)

Gene set: LINC00894
